Organism: Rattus norvegicus
Source: miEAA, GO Annotations indirect mature

microRNAs (1):
rno-miR-26a-5p

microRNA set: dendritic filopodium (GO:1902737)
